# Thyrotoxic periodic paralysis

Organism: Homo sapiens
Source: Enrichr library Rare Diseases AutoRIF ARCHS4 Predictions
Set type: genes associated with a disease
Resource: https://amp.pharm.mssm.edu/geneshot/

Genes (200):
DNAJB2, KCNT1, RP11-766F14.2, SRL, PINK1, PLEKHB1, SVIL, RXRA, ACTN3, CAMTA2, MYPN, CKM, CARNS1, MTURN, SCD5, ENO3, PDLIM3, DUSP26, TNNI2, XIRP2, KLHL40, GNAO1, MYF6, ABLIM2, TNNT1,
SNTA1, SLC25A18, ARHGEF10L, SIRPA, MYADML2, KIAA0513, TNNC2, MYOM3, PGAM2, CAND2, TCEA3, DUSP13B, THRA, KCNQ1, SPEG, CMYA5, PPDPFL, PYGM, PFKFB1, RTN2, GPD1L, ITM2B, KLHL38, CRY2, TNNT3,
C10orf71, SMCO1, WDTC1, WBP2, STAC3, FBXO40, MB, TRIM54, AQP4, CACNB1, SPTBN4, ASPA, SCN2B, ALDH2, MYOZ3, NEURL1, SRPK3, PLEKHM2, SYNM, PDE4DIP, IQSEC1, FHL1, TMEM127, MYH2, MYBPC1,
TNNC1, FBP2, KBTBD12, ATP2A1, BCL6, KLF9, CA3, UCP3, LDB3, TCAP, NEB, APOBEC2, MYOZ1, TMOD4, SMTNL2, WI2-1896O14.1, ART3, PROB1, TRDN, CH17-472G23.4, SH3BGR, MSS51, MAPRE3, COBL, PRKACA,
DHRS7C, NT5C1A, COX6A2, PPP1R3A, PEBP4, KCNJ16, MYL1, CORO6, LMTK1, RYR1, GPRC5B, SIRT2, HHATL, RUNDC3A, SLC26A4, DUSP29, AMPD1, SGCA, DAAM2, LDHD, ABR, RPL7P3, PPP1R1A, SEMA6C, TPPP,
SMTNL1, RPL3L, CLIC5, GPR37L1, ASB10, FITM1, LRRC14B, PADI2, LRRC2, SYNPO, RASA4B, KLHL41, JPH2, IDS, RASA4, TFEB, DTNA, FHL3, MYORG, GAS7, CACNG1, BIN1, LRRC39, NDRG2, ATP1A2,
OPTN, HSPB8, PLPP7, SHISA4, MYH1, MYLK2, SLN, FYCO1, ZBTB47, MYOT, HJV, TEF, TXLNB, KCNJ12, ANKRD23, COQ8A, ASB2, TLE5, ART1, MYO18A, ALPK3, ADSS1, EPB41L3, CASQ1, TMEM38A,
RP11-451G4.2, CAMK2B, LMOD2, MYBPC2, ABRA, CLCN4, OBSCN, PERM1, TOM1L2, MYOM1, PPP1R3C, TACC2, TOLLIP, PRKAG3, CACNA1S, PHKG1, STYXL2, CBX7, YIPF7, FXYD1, TMT1A, ACTA1, SCN1B, SYPL2, TNK2
